Organism: Sus scrofa
Source: Gene Ontology annotations
Aspect: cellular component
Evidence codes: IBA biological aspect of ancestor; IEA electronic annotation

Genes annotated directly (4):
- SORBS3 (sorbin and SH3 domain containing 3): is active in, IBA
- SORBS1 (sorbin and SH3 domain containing 1): is active in, IBA
- PGM5 (phosphoglucomutase 5): is active in, IBA | located in, IEA
- FERMT3 (FERM domain containing kindlin 3): is active in, IBA

Further genes annotated to more specific terms (130):
ACTB, ACTN3, ADAM17, ADGRB1, AIF1L, ALOX15B, AMBRA1, ARHGAP24, ARHGAP26, ARPC2, ASAP3, ATAT1, AVIL, BCAR1, CASS4, CAV1, CAV2, CAV3, CD2AP, CIB2, COL17A1, CPNE3, CTTN, DLC1, DST,
ENAH, EPB41L5, EPHA2, EPPK1, ERBIN, EVL, EZR, FAM3D, FBLIM1, FERMT1, FERMT2, FES, FLII, FLRT1, FLRT2, FLRT3, FOCAD, GAK, GIT1, HCK, HMCN1, ILK, IQGAP1, ITGA1, ITGA11,
ITGA2, ITGA2B, ITGA5, ITGAV, ITGB1, ITGB2, ITGB3, ITGB4, ITGB5, ITGB6, ITGB7, ITGBL1, LASP1, LIMA1, LIMD1, LIMK1, LIMS1, LIMS2, LOC110256054, LPXN, MAP2K1, MAP2K2, MAPK3, MAPRE2, MISP,
MYH9, NEDD9, NEXN, NOX4, NPHS1, NRAP, NRP1, PALLD, PARVA, PARVB, PARVG, PDLIM2, PDLIM7, PDPK1, PEAK1, PEAK3, PHLDB2, PIK3R2, PLEC, PPFIA1, PRUNE1, PTK2, PTK2B, PTPN11, PTPRA,
PTPRC, PXN, RHOA, RHOU, SDC4, SH3KBP1, SLC6A4, SLC9A5, SMPX, SORBS2, SRC, SYNE2, SYNPO2, TEK, TES, TGFB1I1, THSD1, TLN1, TLN2, TNS1, TNS2, TNS3, TNS4, TRIM15, TRIP6,
VASP, VCL, WASF1, XIRP2, ZYX

GO term: cell-substrate junction
A cell junction that forms a connection between a cell and the extracellular matrix.
Identifier: GO:0030055
Synonyms: cell-matrix junction
Parent terms: is a anchoring junction
Child terms with annotated genes: focal adhesion (125); muscle tendon junction (4); hemidesmosome (6)
